GO term: translation release factor activity, codon specific
Species: Mus musculus
Database: Gene Ontology annotations
Description: A translation release factor that is specific for one or more particular termination codons; acts at the ribosomal A-site and require polypeptidyl-tRNA at the P-site.
Identifier: GO:0016149
Parent terms: is a translation release factor activity
Aspect: molecular function
Evidence codes: IBA biological aspect of ancestor; IEA electronic annotation; ISO sequence orthology; ISS sequence or structural similarity

Genes annotated directly (4):
- Etf1 (eukaryotic translation termination factor 1): enables, IBA
- Mtrf1 (mitochondrial translational release factor 1): enables, ISS; IEA; ISO
- Mtrfr (mitochondrial translation release factor in rescue): enables, ISO
- Mtrf1l (mitochondrial translational release factor 1-like): enables, IEA; ISO
